Organism: Caenorhabditis elegans
Source: WormEnrichr library GO Biological Process AutoRIF Predicted zscore
Set type: genes predicted for the term from their co-expression with genes already linked to it

Genes (200):
tbx-36, mrp-7, puf-11, F23D12.2, C10G11.6, ptc-1, samp-1, vps-35, sqv-5, hrde-1, sup-17, gld-4, gla-3, dab-1, K09E3.7, eif-2A, hpo-40, F56C9.10, daf-18, supr-1, ztf-20, nfx-1, hrpu-1, mex-1, npp-12,
psme-4, smc-6, F31F6.3, cyld-1, pdzd-8, puf-5, pos-1, cpb-3, F02E8.4, pgap-1, M01B12.4, glp-1, puf-3, cdc-48.1, hxk-1, wago-1, acs-13, pup-2, mask-1, egg-3, mrp-4, D1044.6, uba-1, egg-6, pqn-59,
zif-1, dock-11, ced-3, memi-1, nhr-66, M106.2, wdr-20, cec-10, gld-3, rabx-5, ZK524.4, puf-10, F31F6.1, lotr-1, ced-5, C27D9.1, R119.1, npp-7, maco-1, cgh-1, lst-6, cpg-1, fnip-2, mtm-6, num-1,
cbd-1, spn-4, F26F2.7, F41H10.3, slfl-5, puf-6, rcor-1, rmh-1, gsox-1, kin-18, usp28, clk-2, rskn-1, lin-41, gldi-3, Y41D4B.4, Y57A10A.31, nos-1, xnd-1, zyg-9, meg-2, lat-1, F55A12.5, C06A1.4, oops-1,
osta-3, inpp-4B, deps-1, ztf-1, ima-2, vab-1, rict-1, memi-2, gls-1, pod-1, C09D4.4, ufd-3, wrn-1, daz-1, ptr-2, rnp-8, W06B4.1, usip-1, F19B10.5, oma-2, lin-45, suco-1, pqn-20, snpc-1.2, B0511.12,
npp-9, ZK688.5, puf-7, ttc-17, kin-4, dagl-2, set-14, zyg-11, znf-236, nte-1, lin-36, T13F2.6, tbc-2, rev-3, C27C12.3, T11G6.5, mip-2, sel-5, xpc-1, fcho-1, C50E3.5, hmp-2, ints-2, C01F1.6, mre-11,
T05H10.1, sur-2, ent-5, memi-3, nhl-2, trcs-2, C04B4.2, F13B12.6, ikke-1, ntl-2.2, sumv-1, alg-5, Y59A8B.21, R06C7.2, picc-1, Y50D7A.8, dgk-4, wago-4, K12D12.5, tbc-20, C50F2.2, wee-1.3, rtel-1, C32D5.10, Y56A3A.16,
F45F2.10, rga-3, nos-3, par-3, F55A11.7, larp-5, C16C8.12, nmy-2, aka-1, T21B10.3, rad-54.L, let-711, R04D3.3, F20G4.2, chs-1, F56C9.3, meg-1, mex-5, H04D03.2, F26G1.1, wdr-5.3, gon-14, mex-6, F31F6.2, npp-14

Set: regulation of translation (GO:0006417)
